Organism: Rattus norvegicus
Source: Rat Genome Database, Mammalian Phenotype annotations

Genes whose perturbation gives this phenotype (1):
- Gla (galactosidase, alpha): PMID:34320241

Further genes annotated to more specific terms (2):
- Ugt1a1 (UDP glucuronosyltransferase family 1 member A1)
- Cd59b (CD59b molecule)

Phenotype: abnormal reticulocyte morphology
any structural anomaly of immature erythrocytes characterized by a meshlike pattern of threads and particles at the former site of the nucleus
Identifier: MP:0002424
Synonyms: abnormal immature erythrocyte morphology
Parent terms: is a abnormal erythroid lineage cell morphology
Child terms with annotated genes: abnormal reticulocyte cell number (3)
